Organism: Mus musculus
Source: Enrichr library Allen Brain Atlas
Set type: genes expressed above or below the brain average in a brain structure
Resource: http://www.brain-map.org/

Up-regulated or higher (300):
Rnf40, Golga5, Dcxr, Peli1, SERPINA1, Chd1, Efcab5, Castor1, Umod, Scg2, Hes7, Sdcbp2, Tfcp2, Alppl2, Spink5, Calcr, Krt8, Txnip, Acoxl, Prmt2, Akr1b10, Bub3, Arg1, Tmem176b, Il20,
Myom3, Cnn2, Bcl2l14, Il15ra, Qrfp, Hnf4a, Mogat2, Igfbp5, Slc5a3, Tmem209, Ankmy2, Nova1, Foxj1, Hap1, Slc17a2, Cpa1, Gca, Ddx19b, Rftn1, Cenpm, Lad1, Plpp2, Zfp691, Cst11, Thbs2,
Tspan10, Sgcg, Exoc6, Hpcal1, Pilrb1, Oxt, Coq8b, Rec8, Igbp1, Rgs16, P3h3, Pkd1l1, Peg10, Zfp128, Spint2, Tmem176a, Haus4, Otof, Il13ra1, Zfp57, Lrrc40, Avp, Trarg1, Rnpc3, Leo1,
Il4, Nol3, Ly96, Hormad2, Ifne, Baiap3, Uhrf1, Coxfa4l2, Tnrc6a, Sctr, Slmap, Pusl1, Pkd2l2, Cxcl13, Fmo1, Vat1l, Rbbp6, Cdk20, Thbs3, Vax1, Bpifa1, Disp3, Agpat5, Arrdc1, Golt1a,
Slc33a2, Otp, Chrm5, Bcl2l10, Sox2, Fbxo10, Nr1d1, Brd3, Lrrc18, Serpinb11, Syt10, Wdr55, Tmprss6, Ufsp1, Ltf, Zmym3, G6pc1, Ccdc78, Itga8, Epx, Rpp21, Aadac, Gtf3c5, Adam28, Pecr,
Aldh16a1, Mapk15, Ints8, Gdpd2, Pcsk1n, Atp6v1g2, Lims2, Kcnmb1, Ddx39b, TAS2R13, Arl4a, Gad2, Fcrla, Rorb, Hyal1, Dlec1, Coq4, Lrrc42, Spcs2, Dlx1, N4bp2l1, Slc45a3, Ccdc77, Sst, Plek2,
Serpine1, Deptor, Grb10, Esr1, Efcab9, Dync2h1, Cnga4, Camp, Slc67a1, Rpl19, Lhx1, Foxb1, Cyp26a1, Gpx3, Zfp598, Masp2, Wdr46, Itih3, Pitpnm1, Il17b, Arhgap36, Clec12a, Cxcl10, Adamts12, Sh2d4b,
Atp13a4, Slc33a1, Ftmt, Cntnap4, Alpi, Rasa4, Klf15, Meig1, Mogat1, Sh3yl1, Nnat, Hyou1, Dnajc11, Odad4, Fezf1, Spint1, Fbp2, Tmem190, Degs2, Alkbh8, Or56a4, Lztfl1, Ccn4, Mmp11, Adamts1,
Entpd1, Slc22a12, Galm, Acvr2b, Arl6, Gpx6, Rabl3, C3ORF52, Fars2, Erp44, Insl5, Hesx1, Gpc3, Stil, Mapkap1, Magel2, Gjb6, Slc5a11, Adat1, Klhl15, Me2, Fxyd6, Nlrx1, Dio2, Aimp2,
Rnase9, Rhbdd2, Zdbf2, Slc5a12, Ccdc180, Sell, Gal, Avpr1a, Ccdc82, Trh, Gpld1, Parp8, Smtn, Efhd1, Slc43a1, Pdik1l, Tcf12, Tmx4, Mettl22, Cep295nl, Rab8b, Cdc14a, Cul7, Gabrq, Stk32a,
Vipr2, Nsmce1, Frmpd2, Arr3, Marveld3, Fcgr2b, Traf5, Gpr101, Elovl3, Ppp1r14c, Prpsap1, Aga, Islr, Csn2, Gsx1, Gpr22, Ngb, Vip, Nktr, Armcx3, Capsl, Nts, Agbl5, Tcl1, Nr5a1,
Galr1, C2ORF49, Dlk1, Npr2, Nipsnap3a, Cdkn2c, Clca2, Parp10, Siglecl1, Cln3, Gpr50, F2, C14ORF119, Rmi1, Camsap1, Stard4, Patl2, Pla2g10, Grm6, Get1, Zbp1, C17ORF89, Pou2f2, Etv4, Zfp280d

Down-regulated or lower (300):
Micos10, Eri2, Shb, Pdzd8, Gpr150, Csgalnact1, Gmpr2, Mrpl49, Cdh19, Paqr9, Ythdf1, Trnau1ap, Rras, Sgo1, Svip, Adra2c, Kcnab3, Klf8, Mlxip, Kpna2, Trim23, Lats2, Acot4, Npepl1, Drd3,
Cadps, Slc30a5, Zfp322a, C7ORF26, Gcdh, Slc7a2, Lpcat1, Rad23a, Smyd3, Capn1, Trak1, Eef1akmt1, Abo, KIAA0226, Itpkc, Tiprl, Slc34a3, CYHR1, Rps6ka3, Rapgef3, Snx7, Zik1, Epm2a, Rgs7bp, Zar1,
Ccdc43, C16ORF96, Selenbp1, Shld2, Pttg1, Tmem151b, Mex3d, Ranbp17, C8ORF82, Slc24a4, Sftpa1, Pebp1, Ccdc17, Ppp2r2d, Coasy, Zfp592, Pgpep1l, Trnp1, Dapk3, Dnm3, Dna2, Bmpr2, Ccni, Wasf3, Cdc42bpb,
Tmem107, Naxe, Ttc23, Rnf157, Prdx5, Prkdc, Impa1, Bag5, Nmrk2, Ebag9, Cby2, Scube2, Diaph1, Fndc5, Mrps33, Fbxo41, Ramac, Pank1, Rsl24d1, Entpd7, Sun2, Pofut1, Recql, Gapdhs, Mapk13,
Cisd1, Ndc80, Slco5a1, Porcn, Ikbkg, Adap1, CCT8L2, Acad11, Galnt7, Smad1, Pls1, Gpatch8, Armc6, Tiparp, Klhdc7a, St3gal6, Dazap2, Cplx3, C2ORF68, Exoc2, Cep68, Gpr152, Ubxn2b, Sec23ip, Mark1,
Clip1, Agap3, Nkain3, Bpgm, Tmem69, Asprv1, Eny2, Zfp341, Esf1, C11ORF63, C6ORF47, Mthfs, Pgp, Ccm2, Mrtfa, Rhoa, Abt1, Sgcb, Ankrd40, Arhgap10, Nudt19, Xaf1, Ganc, Pinx1, LOC101928220,
Tufm, Aqp11, Eif4e2, Ctr9, Bud13, Kcnc3, Slc7a6os, Hecw2, Kcna1, Harbi1, Ccne1, Pcdhb8, Pacrg, Dpp7, Nkain1, Il27, Coq8a, Tusc1, Rab23, Pin4, Ppp2r5e, Zscan12, Tpx2, Sap30l, Dusp28,
Nol8, Pop7, Tada3, Ddx1, Vsig1, Polr2j, Hexa, Psca, Paqr3, Pyroxd1, Zbtb10, Magi3, Micu1, Ubap1, Aifm2, Slc13a4, Pgs1, Cnst, Gsto2, Adgrf4, Fiz1, Lrch1, Cnnm1, Krt36, Eno1,
Zfp526, Polr1f, Hfe, Arsa, Map1lc3a, Frmd5, Psmd13, Clec4d, Vti1a, Il23r, Idi1, Hnrnph2, Bcas3, Rrp1b, Slc37a4, Ccdc154, Lrrc52, Mthfd2l, Diras2, Zbtb43, Usp49, Prss36, Hectd1, Dlx4, Rgs6,
Ruvbl1, Adamts17, Ppp1cb, Arb2a, Ttc9, Mypop, Triap1, Kif17, Slc25a37, Sytl1, Flvcr1, C14ORF2, Taok3, Zfp106, G0s2, Plpp6, Pax1, Sin3a, Ccdc42, Ak3, Ltb, Kctd15, Wdr91, Pcdhb11, Sfmbt2,
Flt4, Cdyl, Herpud2, Fam151b, Cerk, Zwilch, Surf2, Eid2, Map1lc3b, Polg, Mbd1, Mier1, Cndp2, Mark2, Wtap, Zfp212, Rbm28, C1ORF216, Cidec, Atxn7l3, Ift20, Hoxb9, Ptges, Tgfbr3, Stag1,
Nif3l1, Actr6, C15ORF59, Pdcd10, Larp6, Tmed7, Zbtb7a, Plekho1, Bphl, Polrmt, Tbc1d5, Acox2, Eppk1, Cdv3, Slc45a4, Adra1d, Piga, Ttc39b, Vax2, Jsrp1, Abcg1, Mrpl21, Pmm1, Ptk6, Lgi2

Set: periventricular stratum of TPaA
